heme biosynthetic process (GO:0006783)
Caenorhabditis elegans, WormEnrichr library Coexpression Predicted GO Biological Process 2018

Set type: genes predicted for the term from their co-expression with genes already linked to it

Genes (200):
mlc-2, sdhd-1, acox-1.2, Y37E11AM.3, rps-5, lon-1, acox-1.4, rpl-26, F13D11.3, K02F3.2, cps-6, vha-6, rps-15, cyc-2.1, bckd-1B, rpsa-1, pcp-4, haf-6, rps-9, srf-3, pgk-1, mrpl-47, hsp-60, spg-7, acl-7,
gta-1, mev-1, nduf-7, oatr-1, cblc-1, abcf-3, mppa-1, rps-3, rpl-31, got-1.2, rpl-15, ddl-3, hpd-1, elo-2, pas-7, haf-4, pcp-1, coq-1, T02H6.11, cpz-2, ndab-1, rplp-0, cept-1, rps-23, phb-2,
ndub-3, R102.4, bckd-1A, strt-10, asg-2, F56F10.1, aldo-1, slc-36.2, pgm-1, cyn-3, mrps-9, vha-4, mrpl-2, coq-8, cpr-5, R07E3.1, atad-3, rpl-22, rpl-14, romo-1, C45E5.1, srdh-1, gsy-1, apy-1, elo-1,
asb-2, tpi-1, ucr-1, tin-44, map-2, tnt-2, elo-6, set-27, rps-7, cpr-8, men-1, meic-1, pas-4, unc-27, rps-27A, zip-3, bas-1, gpd-2, mrpl-51, cri-3, tin-13, cex-2, rack-1, gfm-1, ldp-1,
etfa-1, rpl-24, dhcr-24, mtss-1, wah-1, rpl-9, rpl-34, ubq-2, haf-9, ech-5, rpl-17, rps-8, spl-1, tomm-40, nduf-6, mlc-1, K10C3.5, abhd-3.2, gas-1, manf-1, haao-1, mrps-15, rpl-35, C34C12.8, nduf-9,
ndus-8, rps-20, rps-14, F58F12.1, wars-1, timm-23, fce-1, daf-9, kat-1, got-2.2, abce-1, mrpl-16, mppb-1, fbp-1, dpm-1, C18B2.5, mdh-1, rps-4, cyc-1, mrpl-39, phb-1, lon-3, mrps-12, sptl-1, adt-2,
T27E9.2, sod-2, ech-7, rpl-8, pcp-2, tufm-1, rps-10, umps-1, timm-17B.1, fars-1, F32H5.1, mrps-18B, nspg-6, ndua-7, col-128, alp-1, hmgs-1, nuo-5, dpy-8, har-1, amt-4, T16G12.1, Y53G8AR.8, mrpl-11, daf-31,
mxl-3, fars-3, eelo-2, F46B6.6, csq-1, gly-5, ctsa-3.1, pcp-3, mars-1, inx-16, hxk-2, Y32F6A.4, nduv-2, tufm-2, AC3.5, F09E5.3, let-754, F40A3.3, rps-19, C14B9.10, dhod-1, rol-6, nuo-1, act-5, coq-5
